microRNA set: histone H2B conserved C-terminal lysine ubiquitination (GO:0071894)
Species: Mus musculus
Database: miEAA, GO Annotations indirect mature

microRNAs (3):
- mmu-miR-1264-3p
- mmu-miR-136-5p
- mmu-miR-15a-5p
